# omodysplasia 1

Organism: Mus musculus
Source: Alliance of Genome Resources disease annotations
Evidence codes: IEA electronic annotation

An omodysplasia that is characterized by severe congenital micromelia with shortening and distal tapering of the humeri and femora to give a club-like appearance and that has material basis in homozygous or compound heterozygous mutation in the GPC6 gene on chromosome 13q32.

Associated genes (1):
- Gpc6 (glypican 6): implicated via orthology, IEA based on GPC6 (Hsa)

Identifier: DOID:0080844
Synonyms: Congenital Micromelic Dysplasia with Dislocation of Radius; GPC6-RELATED CONDITION; Micromelic dysplasia dislocation of radius; OMOD1; omodysplasia (Maroteaux); omodysplasia, autosomal recessive
Parent terms: is a autosomal recessive disease; is a omodysplasia
